# anuria

Organism: Homo sapiens
Source: Rat Genome Database disease ontology annotations
Evidence codes: EXP inferred from experiment; ISO sequence orthology

Absence of urine formation. It is usually associated with complete bilateral ureteral (URETER) obstruction, complete lower urinary tract obstruction, or unilateral ureteral obstruction when a solitary kidney is present.

Genes annotated directly (4):
- AGT (angiotensinogen): EXP from CTD PMID:8527259
- ALB (albumin): EXP from CTD PMID:6734075
- PLAU (plasminogen activator, urokinase): EXP from CTD PMID:8225663
- PRKAB1 (protein kinase AMP-activated non-catalytic subunit beta 1): treatment, ISO PMID:27782167

Further genes annotated to more specific terms (2):
BNC2 IL1RN

Identifier: DOID:2983
Synonyms: anurias; suppression of urinary secretion
Parent terms: is a kidney disease; is a Urination Disorders
Child terms with annotated genes: Congenital Lower Urinary Tract Obstruction (1); Oligoanuria (1)
